Organism: Mus musculus
Source: miEAA, miRTarBase mature

microRNAs (1):
mmu-miR-541-5p

microRNA set: Nid2
